# intracellular membrane-bounded organelle (part 1 of 2)

Organism: Homo sapiens
Source: Harmonizome dataset LOCATE Curated Protein Localization Annotations
Set type: cellular component
Association: protein-cellular component associations from low-throughput or high-throughput protein localization assays
Measurement: association by data aggregation

Organized structure of distinctive morphology and function, bounded by a single or double lipid bilayer membrane and occurring within the cell. Includes the nucleus, mitochondria, plastids, vacuoles, and vesicles. Excludes the plasma membrane. (Gene Ontology, GO_0043231)

Genes (6066):
TLX2, ACOT8, TRADD, RCHY1, CWC27, ITGA10, FAM3A, DTNBP1, TRIM69, PPA1, SNX13, HSFX2, GUK1, SS18, HLA-DRB5, SPTBN4, HOXD8, PDZRN4, ZNF697, DHDDS, TIPARP, ING1, EVX1, B4GALT2, TXN,
HLA-DRA, PPP4C, HEY2, MED25, DNAJB6, AARS1, RPH3A, ZFP62, MAPK14, ALG6, CLCN3, SLC25A16, LIMK1, F5, SLC25A18, DAZ4, MAF1, ITM2C, NDUFS8, SMOX, B3GLCT, SEC23A, PHLDA1, TAF4, PIGH,
ZFHX3, SLC25A46, EED, FAF1, WRN, MCM10, YLPM1, HIF1A, RFC5, POLB, PATZ1, FRG1, CALB2, COPB2, MOB2, XAB2, L2HGDH, FBXW7, TAF10, NMNAT2, TIMCC, EBF1, COMMD1, ZNF264, NRAS,
RAD9A, SF1, ART1, CDC40, PSMB3, BIK, SPANXD, LPIN3, ZNF501, ACD, MSC, FIBP, TIMM44, MRPS14, AKAP8L, UBE2D1, SRD5A1, P3H4, KCNG4, BAG2, CREBL2, SSX3, CALR, DNAJA1, CCNC,
SH3BGRL3, TCF7, RRAS2, PPP2CB, CA5A, KIF5B, CSNK1A1, ATXN2L, GPBP1, SLC25A17, AGAP1, CDS1, HSD3B1, CIT, CRIP2, SNAPC1, DMBX1, NMNAT3, DAZ3, MSH5, PEDS1, B3GALT1, DDB1, B3GNT7, ADAMTS13,
TSPO, HIP1, CDKL3, RBMY1A1, ARFGEF2, PHYKPL, FNDC4, PRKD1, XPOT, UGGT1, APBA3, SCNM1, FRAS1, CYP2C19, APPL1, ESRP2, NUDT6, SGPP2, TRIM10, NOS3, ZNF19, MAFA, MIB2, MT3, ZBTB17,
RAN, CNNM4, TAS1R2, PXT1, SAMSN1, CIITA, KIF18A, BSN, MAPKAPK3, TJP2, RUNX2, ERN1, U2AF1, IRX2, UBE2V1, M6PR, LGALS4, KIF2A, RGS7, POLR1H, AP3S2, RARB, CPSF3, MAPK8IP1, PRKACA,
USP1, KCNJ12, PLK4, SAMD12, DMRT1, ADORA3, SREK1, RAD51, FOXD4, LBH, UHRF2, MPG, HSPB9, GNS, SPTLC1, ABCB8, SIM2, RAPGEF5, MACF1, OXCT2, TIMM50, SYNE1, MITF, FDPS, KLF4,
PNRC1, UBXN11, CYB5R3, SPESP1, PRDM16, GCNT3, FGF2, MAMDC2, RHOBTB1, GNL3, ADAM12, SMAD2, SLC39A7, IL9R, CACNA1E, BCKDHA, PFKFB2, AFG3L1P, IRF4, ARID5A, EIF2S1, RMDN3, TOLLIP, RACK1, SLFN11,
NEK11, VPREB3, HSF2BP, BACE2, PSMA6, MSMO1, MAP1LC3B, PEX11G, GNAS, CDC14C, CD151, ARG2, MORC1, PHF6, RAB26, TOX, MSANTD4, SH3KBP1, CHKA, MED14, NXF1, ACER3, ELF2, MVP, L3MBTL4,
SDF2L1, APPL2, CDKN1C, RBMS3, ZSCAN21, SNCB, CAV1, ASPSCR1, PUS1, TRIM24, PCDHA7, NREP, PRPF8, RAP1A, ZNF132, DEFA4, PSMB5, SENP7, ZNF385D, TIAL1, IFI27, CELF2, TOR1AIP1, ISCU, UBA3,
ARB2A, PIPOX, PNN, SNX6, MTTP, PDK4, ZMYM3, SLC1A5, EIF3E, ALKBH3, FDFT1, MRPS23, ELP4, RHOJ, PPP5C, ACAD11, TIMM9, NUDT12, SAR1B, API5, LTC4S, SURF4, FOSL2, CHD8, AURKB,
MGST3, CD209, NAP1L2, GCNA, TLE2, HDAC10, SNRPD2, PER3, RAB7B, LDB2, NOSIP, ZNF419, GNAI2, PIKFYVE, RNF144A, DTL, IMP4, VWF, HOXC6, NDC80, RAMP2, NDUFA5, IP6K1, MYCBP, TYK2,
MED13, TBX3, FOXP1, MMP14, BCKDK, ATR, ZC3HAV1, SREK1IP1, FUT7, NKX2-3, ATXN3, EXT1, LHX9, RREB1, RAB4A, ZNF77, SLC30A5, ACP5, PHF12, NEU4, RENBP, SCAMP1, DYRK1B, MPO, UMPS,
DDX55, GADD45G, GABPA, NUP88, AHNAK, AR, CYP46A1, BAZ1A, EIF3F, SLC13A3, ALAS2, STRA6, PRDM9, ESF1, IRX5, MARS1, PIN4, UBA1, SLC25A4, ASF1B, VKORC1L1, AKR1A1, PLPP7, XPNPEP3, SUPT16H,
PSMC5, ST8SIA6, PIGK, DIO1, KAT8, DDX28, LONP2, LAPTM4B, SEC24D, GRM1, EBF2, SMAD4, TRIM48, LCTL, PDCD6IP, CREBZF, HESX1, HELZ, LEMD1, ZPR1, ITGB3BP, CSNK1D, B4GALNT1, TP53INP1, NEDD4,
ACSM2B, TTN, GTF2A1L, KPNB1, ATP5F1D, GLUD2, DLX3, TMEM132A, ZBTB38, SNUPN, WEE1, ARHGDIG, HSPB1, NET1, ATP5MC3, FLOT2, EAF2, CYP17A1, BEST1, HSPD1, SREBF2, TIMMDC1, POLD4, KPNA3, HOMER3,
PSMD14, SEM1, CD99L2, SLIRP, LIN9, NEK9, ID1, ALG1, ZNF24, LAT, RPL12, OVOL1, PITX3, NUP155, CYP7B1, STAT4, HSP90AA1, CYP4A11, JRKL, FOXD3, BOP1, IL15RA, SQLE, APH1B, OXR1,
CLASP1, HIRA, GLI2, EEF1A2, PARVA, DUSP10, KHDRBS2, SORBS3, MAP2K3, CA2, NUP160, ARSG, TRAPPC10, PLCB2, TOMM40L, FUT1, RAB39B, TLE1, SPN, P4HA1, MAFK, ZNF524, SF3A1, DCLRE1A, MKI67,
TULP1, ELOA, ANKH, FOXC1, ATP5PB, LHX4, ST18, MED8, RAD50, TOPORS, HOMEZ, HTT, PEX13, GPAM, TSPY3, HSPA9, LST1, ZDHHC16, TINF2, RNF111, UNC50, SNAP23, TAL1, TRNT1, LMBR1L,
PMS2, VKORC1, POLR2J2, TIMM21, ALX3, DPM3, ETS2, CDK12, SNRPC, DNMBP, GLIS1, ATPAF1, ZNF236, S100A1, PDHA1, WBP4, FAHD1, SOX4, CD81, NUP58, DHFR, ZNF165, JPH3, STYK1, AHNAK2,
PPAT, AGPS, THAP10, TGM2, RNF32, CHCHD1, KCNJ14, ACADVL, GNAI1, ASCL2, FOXO1, AFDN, ATP6V0A1, HASPIN, ISL2, CYP2F1, CDK4, PDILT, CDS2, EN2, KMT2B, ZIC5, ZNF550, MAP3K14, TUT4,
CCDC39, CASP2, SLC6A3, BRD2, NDST3, IRAK1BP1, NHP2, LYZL2, FAM184A, PAX2, ZBTB16, TRIOBP, RAI1, CYP2A13, OBI1, THOC3, SPATS2L, B4GALT3, BLVRA, EHMT1, IDH3A, B4GALT7, SMARCD2, IGHMBP2, GAREM1,
FOXO4, RNF216, HSPA6, ABHD10, NECAB3, PABPC3, EDC4, LDLRAP1, XIAP, CANX, TCEAL1, RAD51B, SLC9A7, APBB3, TP53, FAM32A, EXOSC1, SDF4, POMT2, ABCB6, UGT1A1, ARID5B, TAL2, HP1BP3, PSME3,
NDUFS4, PHKA1, NDUFS6, EMID1, ZSCAN29, PSMD9, ATF1, SLC17A6, FBXO38, TRPV3, UPF3B, MAPRE2, GOLGA8B, LAMP2, ZNF79, SLC8B1, MRPS12, PRPF18, MYPOP, HUS1, TNFAIP3, MAFB, CHST3, ST6GALNAC1, SRSF9,
PKN1, RNF128, CASKIN1, CTSC, NRIP1, SOX7, SLC25A3, ISL1, ADRB2, CDK3, CAV2, CHD3, NR6A1, ZNF684, CLU, NDC1, SLC25A47, UCP2, CCL27, PRR13, DMGDH, PTPA, GATAD1, CELF3, ZFR,
IPO11, SUGT1, MRE11, AFF4, COG1, MEIG1, DNAJC6, ACTC1, PLA2G15, INPP5B, FOXP4, TAF6L, MAP3K2, PPP1R10, UBE2C, ANLN, PAWR, FOXN3, MRPS2, HELQ, MUC1, AP3B2, KMT2C, SMC1A, CCKBR,
STMN4, ESR1, EP400, ARID1B, MGA, HBB, ALAS1, PEA15, FOXRED1, CBFA2T2, PRKY, UBE2I, SPG7, LBX1, PAK4, ECH1, RC3H2, DCPS, EHD3, ZGPAT, SART1, GATA1, CLK2, ZFP36, PPFIA1,
TMA16, PEX11A, DGUOK, RAB6C, SSR2, B3GNT1, ZNF786, MORF4, B3GALT6, AMBN, ACTN4, VPS72, RBM19, HINFP, RSPH1, FLOT1, LYN, H1-6, ARF2P, DUOX1, NCALD, NCAPH, RAB40C, ZBED1, PLEKHA8,
MTPN, PEX19, C6orf62, ZHX1, SP3, BAG1, PDE3A, RAB6B, ATF7, GPT2, AKAP8, GTPBP10, ADD1, TFIP11, CR2, DNASE2, CXCL5, PTMS, SYT4, OCM2, POR, SACM1L, CPNE1, ZNF93, NES,
SEC14L4, CHD4, USP48, RBM22, KHSRP, MX2, COX6B1P3, ASIC3, MPC2, CLEC4D, NEDD9, ZNF177, HCFC1, BCL9, AKT1S1, SALL2, TRIM23, AQP4, KRAS, NT5C3A, PDLIM5, ZAP70, COQ4, PMAIP1, POLE4,
GCC2, CLN6, KCNJ11, ATP2A1, DNPH1, CRK, KLF13, PRMT6, HSPA2, RBM14, POU6F1, PDCD7, MRPS21, G3BP1, CDC5L, RAB25, ZNF566, IDUA, POU3F3, PTEN, ASGR2, ACSL3, CEBPZ, HNRNPA1L3, DERL2,
RAB3A, BCL2L2, PPP1R8, ATF4, ANKRD11, SP4, IDE, KCNA6, TOX3, EBP, MAMDC4, ZIC4, TGFB1I1, FTSJ3, RBBP8, EIF4A1, SLC36A1, H4C16, DPP7, SRSF5, SPEN, XPO7, APP, CLTB, ING3,
MBD2, DCP2, SMYD2, AKT1, MTA1, BPTF, SP110, TP53INP2, PAPSS2, PCIF1, ZNF335, BHLHE23, USP24, TMEM14B, MDK, LHX3, CHST2, TIMM17A, ZFP64, BOLL, TST, NTMT1, IKBKG, HEMGN, SPPL2B,
PTGES3, CYP51A1, TLCD3B, AAAS, RIN2, AGGF1, KDM4C, ZNF395, NAPG, RPRD1A, CERS4, CYP26A1, RBM12, BRSK1, ZNF396, CLIP1, MBD4, TCTN3, COX7A2L, FOXP3, SPMIP6, PPM1G, CSTPP1, ZNRF1, CSNK2A1,
CYB5A, MRPL28, MTX1, SERTAD1, HES2, AZU1, EXOC8, MORC3, TNFRSF17, YIPF6, DDX23, LUC7L, DNAJB2, SV2B, CDKL2, KDSR, SPMAP2, EDNRB, HACD2, EDAR, DNAAF4, TSNAXIP1, NDUFAF3, UBE2L3, HLA-G,
AP1B1, HES7, BRIX1, DUSP14, BAAT, KIF2C, PPARD, PURA, RNF130, SIX3, CPT2, PTK6, ZNF267, COQ6, ZNF346, SSBP4, NOL4, BUB3, AKAP10, GRK4, TRPV4, UBE2E3, PPIF, PTF1A, SNX16,
PAXIP1, DCT, ADGRL4, PPT2, FEN1, ELOB, ESCO1, PEX14, SMG1, ZNF562, INTS6, RAB17, POLR3K, CDK20, ALDH6A1, ZBTB26, ZCCHC17, ZRANB3, KCNN1, HSF1, PLEKHF2, ZNF594, NUP214, YME1L1, MRPS31,
FNDC5, CHEK2, SIGMAR1, HNF1A, GRB14, PURB, CAV3, ARHGEF3, DCANP1, PUM2, LGALS3, MAML3, NME3, CASP8AP2, HMG20B, ZMYM6, CENPV, NTF3, PRDX4, ACER2, SPAG16, CTSZ, OAT, SPNS1, MAGEC1,
HM13, PSMB7, ELOF1, FBXO7, HSFY1, SNAP29, ZNF557, SBDS, MAPK7, CUX2, MAD2L2, ORC3, LENEP, CRY1, ZNF620, CCNQ, SMARCA2, CPT1C, HLA-DOB, SKI, SYT3, MTHFR, THAP9, ERLIN2, ONECUT1,
CRY2, MRPL40, PRKCB, SEC11C, ZW10, CBX4, MRPL32, SORT1, GATM, CDK8, RTN4, ARNT2, H1-3, CASC3, SYNJ2, ABO, MBNL2, MARCHF8, MXD4, NEK6, HEPN1, PCBP1, PRMT2, PCDHA13, CCDC17,
TMEM168, SMARCE1, ZDHHC8, WDR7, HNRNPK, SIDT2, SLC25A22, NKRF, NDUFB7, CDC25C, ZNF138, CERS5, SLC39A3, IRX1, PDSS2, MYSM1, PLK3, MBP, SF3B1, SRPRA, SLFN13, CYBA, USP44, EP300, CPSF1,
RPF2, ETV2, MSMB, GRPEL2, MRPL13, CEP57, GALNT10, ZNF785, SCAMP5, NKX2-1, COX4I1, SIRT1, PEX10, NR2C2, MYH9, HCFC1R1, AFF3, GNAZ, QSOX1, USP12, ERO1B, WHRN, TIA1, NT5M, CBLC,
ACSBG1, HSPA1L, DUX4L1, RCC1L, ACYP2, GPC2, PPP2R5C, GEMIN4, NFIB, MCM7, RAD54B, POLR1A, BANP, NUCB1, ZNF14, MAPKAP1, UACA, BMAL2, DDX42, ZNF804B, COXFA4, EXOSC8, ADGRF5, AP1S3, BDP1,
CCT4, PIP5K1A, JAK2, PRDM8, F9, GANAB, RNF40, LINGO4, CIDEB, WDR46, BNC1, CREG1, EIF4G1, COX15, RASGRF1, FLT3, FBH1, RAMP1, PRCC, PHC2, RCAN1, MRPL4, IDH3B, SYN2, ORC6,
RBBP7, CTSE, VSX1, FAIM2, HS2ST1, PRPF4, PRKCE, COPS8, HIGD1A, ACOT2, GABARAPL2, SNX4, PNKP, DUX3, POGLUT2, CCDC3, RAB5B, DCAF13, INHA, SEMA4F, HPF1, RAD23B, PURG, SEC63, DPAGT1,
RIPK3, ZNF688, EMG1, DGCR6L, GUSB, ZNF233, ASAH2, OCIAD1, TCEAL5, NIP7, MYO9B, BZW1, NR1D2, SHPK, TRIM36, RCOR1, PLAGL2, PKNOX2, SORBS2, NUMB, HPSE, AP3M2, SCFD1, ZNF506, MRRF,
TP73, RCOR3, LSM3, CATSPER3, HLA-DRB1, ETV7, TERF2, BHLHA15, ZIC3, IRF7, MRPL39, APBA2, TMBIM6, POMC, CCNK, CAGE1, EYA2, RGMA, PRSS16, PLEKHA2, MESD, WWOX, LIPT1, CNOT1, SYNGR3,
DLST, NDUFAB1, CERS1, PTPRE, THRA, SEC23IP, KCNC3, TREX2, CHMP2A, RAE1, LUZP1, KDM1A, PTRH2, PCDHA6, DPYSL2, MTCH1, PRICKLE1, SV2C, HSF4, GABARAP, ERCC5, NHS, NOL3, AKAP11, ASF1A,
BIN3, MED23, BARD1, SIL1, ERG, APC, PHF20, NCS1, VEZF1, PCDHA4, SYNGAP1, CRMP1, HMX2, ZNF70, CYC1, ESRRB, GATA4, MRPS5, MRPL42, TSC22D3, JPH1, EGFR, MSN, CA5B, NSG2,
LIMK2, LYST, SIRT2, CTSL, TRERF1, LSG1, PSEN2, MAFF, GOLIM4, ARID3A, STAT3, HNRNPR, LMAN2L, TLCD4, LTB4R, IPO5, H2BC15, FOXB1, MIS18BP1, RIF1, NFATC3, DUT, RBMY1F, FYB1, NLN,
TMTC2, GTF3C2, DNAJB5, SFPQ, CPT1B, TNK2, MAOB, SYT11, RTN4R, FUCA2, RNF25, RXRB, CD1E, SNW1, UGT1A8, MLLT3, ZNF713, GFRA1, MT1X, SNU13, SDHA, BLOC1S5, FBXO11, HARS2, BECN1,
AKAP6, MCM4, TERF1P5, TXNDC2, ZNF41, ACOT9, ARRB1, ATP5ME, RAB3B, ZNF207, COQ7, PCBD2, PI4K2B, ERCC4, ELOVL4, HCK, PIAS1, ARX, LIFR, NR4A2, SLC6A5, ECM2, SCGN, ZNF282, PRSS33,
SRPK1, AP1G1, ZNF559, GGA3, BMP2K, SLC25A20, SETD7, BNIP3, SLC39A8, TIMM22, CHMP4A, EIF4EBP3, NUP50, VNN2, TPTE, POU3F2, LSM7, ZC3H14, SRP68, TCEA3, UBN1, ENTPD7, IMMT, PCYT1B, CDKN3,
TCP10L, BIRC5, TRIM40, KIF20B, CYP2C18, USE1, RBMY1GP, XRRA1, ESCO2, CNST, PHYHIPL, SP140L, ZNF644, DEAF1, TPTE2, DNM1L, ZNF519, LCLAT1, TAFA1, DERL3, ISY1-RAB43, WDR36, SMARCB1, ZBTB7A, WDR77,
POP7, PA2G4, CHURC1, SMAD6, PAQR8, SOX3, STEAP3, GIMAP5, PAK1, NANOGNB, RP9, PRDM15, DDX6, COX10, SIX6, POLR3F, PWP2, HDHD2, POLR1B, IL16, DDX53, ZMAT1, FAM107B, SEC22A, ACACB,
CYP2A6, NFIA, GCM2, MRPS9, GNPNAT1, ZSCAN26, JAZF1, MAK, POLDIP3, RNF141, GGNBP2, H2BC14, ZFP41, MBTPS2, GBX2, ZNF256, ALOX5AP, SERHL, E2F1, FOXR1, NRSN2, LMAN1, TRMU, UGT2B17, HLA-A,
SLC6A16, AP4B1, CPD, ZBTB5, FBXO5, MRPL30, ZNF616, KRABD2, BKGD, FXR1, NME4, HDGFL3, NCOA5, RFX2, RD3, IRAG1, GSN, PBK, YIPF3, SCD, DMBT1, HSD17B4, LUZP4, CSRP1, CHRNA6,
WTAP, VPS37C, CCNB3, CYP4B1, ADI1, SEC14L1, GALNT6, PCDHA9, XPO6, QARS, ENTPD5, PTPN1, TOMM7, ZNF527, MIDEAS, YWHAG, ONECUT2, EIF4ENIF1, WSB1, UGT1A6, HSD17B12, DRAP1, ZKSCAN3, IMP3, PTDSS2,
IVD, CDK2, CNNM2, SMARCA1, VAMP7, VPS54, SV2A, SEC31A, ABCD2, COX6A2, ABHD11, MRPL16, RPS19BP1, MAN2A2, CCNL1, SNF8, SMARCA5, FOXA1, RSL24D1, BACH1, UBC, MRPL41, NEMF, SETD2, ZNF182,
ZMPSTE24, RPL22, CAPN15, YY1AP1, POLDIP2, AKIP1, HIBADH, MCM3, GHITM, ZSCAN20, UGT1A4, PRIM1, MOB3A, MDM4, TSG101, SNAI1, TSEN2, TXNIP, INTS7, ZEB2, ACOX1, USP4, MRPL17, GOT1L1, ZYX,
LHX2, FRA10AC1, AMFR, PDPR, RACGAP1, DPYSL3, VRK3, ZNF382, ZFY, CHD1L, RGS3, GHRHR, SUZ12, ZNF300, EGLN3, CDK5, USP18, TRIP12, GPR68, ZNF358, YIPF2, NDUFA2, VPS33A, EXOSC7, PTPN2,
MYOF, SSBP3, ERP29, RPL36, EHMT2, RPH3AL, SYT1, DHCR24, OSBPL7, LUC7L2, TOB2, NAT10, CYB5R4, ITPR3, AK3, UBE2J1, GATAD2A, ZFAND5, SNX18, MTHFD2, PRIM2, BBX, BCAS3, R3HDM2, MYADML,
PIGN, IER3IP1, TULP3, SNX3, MEF2A, SYMPK, SLC6A4, HHATL, CLDN5, ALDH18A1, APOC1, SOX15, VOPP1, VCPIP1, SSX2IP, MC2R, PISD, SLC29A2, PSPC1, STAT2, ATP5F1B, ARSD, ATP6V1B2, GPN3, HELT,
BPY2B, SEC14L3, SHISA5, HEBP2, COX16, SEC62, ZNF32, RAG1, CLASP2, CRKL, ABCF2, SLC30A7, NPC2, DNAAF5, BCL2L1, DDX1, POLE, MAPK12, DDOST, PYGM, TAF5L, INSIG1, YIF1A, ZNF334, MRAP,
TIAM1, DAZAP1, ADAM10, PPM1K, PDIA3, KCNIP3, PDE3B, TPM3, RBL2, NOP58, RBM11, ANKRD2, CS, TRIM56, SYNE2, SCYL2, CPAP, H3C15, ATF7IP, VPS11, NEK3, GATD3, CERKL, MET, MCOLN1,
DHCR7, KCNG3, BCL11B, TOP3A, MAP4K2, RAB5A, MTIF2, PRKCG, ASH2L, BICD1, HINT1, RASSF9, MED6, S100PBP, SLC35A5, AP4M1, CTSK, STARD3, CDC45, SIM1, CENPA, HRAS, INSM2, PENK, UBE2G2,
MYCT1, CDK6, PKP4, SPIRE1, NAPA, LSM5, NAIP, H1-4, TMED3, CCNE1, MRPS18C, SPATA7, NBN, ACAD9, CACNA1F, RANBP1, ARID2, ANKFY1, MUC2, ISCA1, LHX1, DZIP1, CILK1, GPATCH4, DDX3X,
KDM2A, PHYH, RASGRP1, AKR1C3, THAP12, HNRNPA2B1, ABCE1, PRDX3, KYAT1, EAF1, MOGS, SMU1, SYNCRIP, DTNA, CITED2, TRIM73, CEL, ZNF614, OAS2, AMACR, BHLHE22, ZNF174, ANP32B, CSTF3, PARG,
NDUFB5, ZNF528, NDUFA6, ATRX, HK2, GPN1, LGALS14, KIF3B, RASGRF2, E2F8, GCNT4, SRY, SLC25A35, NEU1, CFH, SYNGR1, CPED1, TP53BP2, MGAT5, ZFAND3, MAST3, OLIG2, UBE2B, GSTO1, EIF6,
BLOC1S6, SDHB, TRIT1, FXN, GGH, PDE6G, ZNF337, MLXIPL, PEX5, GTF2H4, PIAS4, ZNF205, NUP43, ZCCHC14, FUT9, E2F7, CTNS, C2CD4B, SAFB, THAP7, ATP1A1, LMCD1, ZNF160, ASGR1, ALYREF,
HMGCL, TNPO3, DSC1, ENTPD6, PLP2, SHOX, PCK2, TNFSF12-TNFSF13, ZFP37, CTDSP2, ZNF572, MEF2D, NDST1, FAR1, SLC52A1, DDIT4, TRAM1, QDPR, SP8, DMC1, ILF2, RPL7, TMEM91, TNNI1, ANKRD1,
FAM9B, RHOT1, TMEM117, CAMK2D, CYGB, LIAS, ALDH2, CDCA7L, HOXA7, RILP, BUD31, SGMS2, ELF1, NAGS, IRF6, PLN, AURKA, SRSF11, PQBP1, ANK2, RDH11, SSH3, PLIN3, TAOK2, RGS4,
FOXP2, DTD1, FH, GOT2, CIRSR, MEIS1, DNASE1L3, ARSL, CAPN10, TCFL5, DCAF6, RPP40, NEUROD4, RPS24, CGB3, ATP6V1G2, POLE3, CAPN1, ZNF432, HSBP1, MT-ND4L, DDX51, CTU2, PDE4DIP, SEC22B,
CDC73, MICB, CCNG2, MUTYH, HSP90B1, HES4, BACH2, IARS2, SRRM2, MDFIC, ANKRD27, ZNF189, PRP4K, MED21, EIF4A3, ARID3B, PITPNM3, EDEM1, CYP24A1, MRPS25, CYP2E1, ALDH3A2, NHLRC1, NECAP2, LMO4,
HIPK1, TCL1A, PARD6A, TCF3, CTNND1, GOLGA5, SP6, MANF, HOXC4, SLC25A29, POLE2, SNRPD3, KAZN, SPHAR, SMARCD1, BCL6, BABAM2, HSD11B1, TRIM21, ACIN1, MCAT, CC2D1A, RNMT, ZNF92, HSD17B6,
RGS16, MT1A, MBTPS1, C3, COPE, ST3GAL1, B4GALT4, MAP3K11, SACS, ADK, SLC10A7, TERF1, BAHCC1, FNTA, MRPL1, EGR1, GEN1, NDFIP1, CEP89, EXOSC9, CHAF1B, DRC7, CRISPLD2, NDUFS5, ATP6AP1,
CARD19, LGALSL, YWHAE, RNF113A, SMAD5, RFX3, GGA2, MACROH2A2, HIC1, TRIM32, EXTL3, DMTF1, SRSF4, CCDC91, MSH2, BST2, CBX2, ZNF491, KLF16, ITGAL, YKT6, HAX1, TFB1M, RECQL4, RBM10,
ST3GAL6, POU6F2, FOXN2, TYMS, TRIM38, E4F1, ATP1B3, RAB21, TAF7, VPS18, TUT7, COPS7A, FAAH, IKZF1, FANCC, ITGAX, DDX52, ZBTB10, EXT2, ING2, PLXNB3, IPMK, STAMBPL1, ZNF343, CDKN2C,
IPO4, SF3B2, NUF2, EMC2, DDX24, RERE, PDX1, PDK1, RPS6KA4, PSMB9, RTN2, CALM1, CYP11B1, NKX3-1, ZNF680, IDI1, SRGN, TLR6, DLX4, CRYAA, EIF2AK2, ARHGAP35, PAK6, AP2A1, APBB1,
GTF2IRD2B, WAPL, CREB3L3, LIG3, KRT222, DCAF10, LIG4, POFUT3, ETV1, FBXO31, MLX, MYBL1, UQCRC2, ZFX, TNRC6A, AATF, HOXC5, TPT1, PKIB, MAGEA11, THRSP, LMNA, OPALIN, GFM2, GCAT,
GON4L, FUT3, HMGN5, PYCR1, GALNT1, PBRM1, ZNF792, MNX1, SMN2, POLR2E, SNRPD1, ELOA3P, MBD5, RO60, EIF2AK3, MYBBP1A, RUFY1, OPA3, POLG2, HOXA13, TASP1, UBQLN2, BACC1, MOB4, FUT2,
ZNF621, DGKZ, NCAPG, DUSP3, CD4, ZFAT, TEN1, KSR1, ZNF484, UTP15, TAX1BP3, HEYL, MALT1, GPHN, CTBP2, ZNF747, DAPK3, CASP10, SPANXC, PROP1, ESRP1, CABP1, H2AC14, MCL1, SRPK2,
GABPB1, FGB, HOXB7, KGD4, STAT1, DGKQ, SLIT3, PPIH, COPG2, PTP4A2, VDAC1, PAPPA2, LOXL1, NDUFAF1, TENT4B, HMOX1, GFM1, TWIST1, ZBTB4, ABT1, CAMKK1, SLC10A3, SGPP1, KLK13, PCSK5,
CASQ1, PIGO, HAND2, ZNF780A, MRPS30, GOPC, ODC1, ZNF622, VCP, TAF1, ZFHX4, NAGPA, CYTH2, ASRGL1, ZNF500, HOXC11, SRSF1, MTRF1, SHOX2, RECQL5, NFS1, CYP26B1, CHMP3, AKT2, JUN,
PPM1A, GOLGA6B, DHX9, TOMM40, ARF5, TTLL13, COPB1, CPSF4, DYRK2, FKTN, CRABP2, TAPBPL, HSD3B7, ITK, TAFAZZIN, PKP2, BASP1, PPP2R3C, CSTF1, THRB, VAMP1, CENPH, RANBP2, SLC9A8, SAP18,
TUBG1, PHF7, ACAA2, NUDCD2, SRSF6, MON1B, CELF4, ABCG1, ALX1, PPP4R2, EGFL8, RIDA, TRIP6, PAX9, ARRB2, IQCN, CUL5, IER3, NR1I2, DAZ2, RHOT2, PRAC1, COPG1, XDH, GEMIN2,
SIX4, DPPA3, ZHX3, REL, NDUFB8, RAB3D, COX7C, LYPLA1, RGCC, PSMC1, INPP5K, COX8C, WARS2, ORMDL2, DDX56, PFDN5, SEC14L2, ERG28, NDUFA7, MDM2, XYLT2, PDGFB, PPP2R3A, XPO4, CLTC,
APTX, CERK, PDP2, RYR1, EPN1, GATA6, CDC6, GNAL, TCF15, RPS6KA1, DYRK1A, PCBD1, FANCA, PXMP4, PALLD, MCM2, HAP1, ITGB1BP1, NXN, RNPC3, UNG, NUP42, ELF5, IKZF4, SLBP,
TOP1, GAPDH, EGR3, CDKN2D, HMGN2, RPL10L, ZFYVE28, HMGN3, ATP7B, USP37, PDC, ANTXR2, MRPL27, SFTPB, CNOT8, HSD17B1, ATOSB, BLZF1, ANKLE1, BNIP3L, C2CD4A, GORASP1, ZNF536, ZNF280B, NISCH,
SLC25A11, RSPH6A, OAS1, CTNNBL1, JMJD1C, FHL5, COG7, ARGFX, TIMM10B, RASL10A, RBFOX2, NDRG2, NIPBL, MGAT4B, TLE3, HOXB2, MTO1, CLSTN3, MRPS34, STX18, TERF2IP, POFUT2, FUNDC2, ECT2, TPSB2,
LPP, DSP, GP2, UTP18, ANKRD12, CEND1, CHFR, STK17A, GRPEL1, UPK1A, KIF17, GZMB, KIF13A, MTUS1, HOXA10, IGSF1, RABEP2, KDM5C, NEDD8, FOSL1, ZNF155, MBD3L1, PLIN2, MAPK9, CABLES1,
MTMR3, CARM1, PRDM10, LMNB2, DMRT2, DYNC1H1, TYMP, ZNF235, KTN1, ZFHX2, PRSS23, CUL4B, RAD1, AHRR, ZNF772, ST13, FOXJ3, MRPL54, PLRG1, MICA, VPS39, TK2, ERH, VAMP8, LEMD3,
CDK11B, TARDBP, TGIF1, LRRC8C, SRSF10, HOXD10, FIG4, RAB24, DYNC2H1, ZBTB18, CYP7A1, VAX1, MYT1L, HIP1R, PITX1, NAA10, SYCP1, FHL3, MTARC2, ZRSR2, H2AC11, RFC2, IQCE, PKD1, MRPS33,
CEBPD, SCAND1, ZBTB49, PCDHA5, STRN3, ZNF106, BGLAP, STK17B, PDCD6, SNAI2, PIGT, RNASE4, VTI1B, LRRN3, DDB2, AK2, B4GALT1, HDGF, B3GAT2, PPIB, PASD1, KAT14, RNF14, CCNA2, RCE1,
PSENEN, UBL3, ATXN7, KCNRG, POU3F1, ASCC2, ZNF554, COMT, CITED1, MAP2K6, BARHL1, TRDMT1, CKMT1A, PLCG1, GCFC2, TBX2, TAF8, RRN3, ZNF121, CLCN7, SRSF12, IGFBP5, ACSL1, JKAMP, BLM,
EPM2A, OXCT1, ADAP1, HOXC10, XRCC6, H2BC26, RAB27A, B3GALNT1, CYP4F11, KPNA1, PAPOLB, DFFB, VPS16, SALL3, SELE, PSME2, APLF, STXBP2, SPZ1, POU2F1, ACOX3, MRPS6, PARP2, DACH1, PDGFRB,
ZNF567, CHAMP1, ZNF202, SEPTIN6, GPR143, FXR2, OSR2, DAD1, ANP32A, CADPS2, HNRNPU, GALNT12, PRKCI, RPLP0, CDX1, GOSR2, KMT5B, MUSTN1, CCR3, TADA2B, SMARCC1, THRAP3, SLC32A1, PPM1J, TRIM41,
SART3, STX5, TNP2, ANP32CP, HPCAL4, EMD, BRCA1, RANGAP1, CTSB, LAMP1, TMEM237, ZNF451, APEX1, ULK1, HNRNPH3, EFTUD2, SOCS7, MTHFS, IAPP, MS4A3, GDPGP1, METAP1D, NUDC, HAUS7, ZNF565,
CCT2, SNRNP25, RBMS2, CDC34, MXI1, KRT87P, KLF12, NELFA, POLR1C, CHAT, HOXD9, ZKSCAN5, MED15, GLIS2, POLR3E, TCF19, KAT2B, APEX2, ZMAT4, TPST1, SAFB2, NFE2L3, PI4KB, ZNF146, CSE1L,
MSL3, MINK1, SNRK, CENPK, CHIC2, CIMAP1A, PAOX, RAVER2, STK16, ORC4, SYPL1, TM9SF2, ACER1, THOC5, ALDH5A1, MYO18B, SNX12, DBP, BRF2, ERAP2, LMX1A, DUSP16, CD320, ME3, BAZ2A,
DGKH, SMC1B, ZMYND12, H1-0, MLLT6, RAB11FIP4, RBAK, AMT, SNAPC2, SENP2, AGTPBP1, CAND1, MCM3AP, PTPRN, ARAP1, MSRB2, LSM8, IGF1, SLAMF7, KLF6, PRCP, PDZD4, ZNF20, HIC2, ZNF112,
APOM, B4GALNT4, CECR2, PAX3, ACOT4, SLA2, AHCYL1, SOD2, FOXM1, WDR55, RIMS1, DEDD2, ALKBH1, MYCBP2, TMPRSS3, GINS4, TPSD1, IGF2BP3, DPF3, ZNF547, SOX8, SMAD3, POLR2K, ACSM1, NACC1,
CFAP184, KDM3B, ZNF195, FCAMR, CORO7, ZNF320, FPR1, MECR, GOLGA4, PSMA1, INMT, TPRKB, MRPS24, RPL4, PARL, MED22, IFITM3, SS18L1, MLH3, AIMP1, DDX18, ATP6V1E1, ECI1, CES1, ZNF669,
CKB, NRP1, MTRF1L, DDX27, AGAP2, TOP6BL, ZSWIM2, TERT, BSCL2, G6PC1, HMGB1, BEX3, STK35, NQO1, ACAA1, ZKSCAN7, SERPINB5, ZNF25, SYCP2, OCRL, E2F4, C1QTNF3, PRKG1, MARCHF4, MAPT,
EEA1, CCNL2, HDAC8, SLA, CXXC1, SEC24C, CHMP2B, RLIM, FYRD1, TFB2M, ATP6V0C, TBL1Y, ARHGAP17, MBNL1, SFXN1, RXRG, SUDS3, RTN4IP1, ELAVL1, PNMA1, TADA3, ZNF445, MMGT1, MRPL21, VSX2,
EOLA1, STX12, SNAPC3, HTR2A, MACROH2A1, ADCYAP1, CSNK1G3, CARD8, TPST2, PDLIM2, AIFM2, FDXR, KLF8, TRIM68, HOXA4, EPB41, ZCCHC7, BOK, AP1M2, RAD54L2, SLC39A1, ACSM3, EIF5B, BRPF1, CDA,
ZNF835, PCDHA8, VAV1, ARHGEF11, DHX16, CRYGC, MIPEP, NICN1, TUBB2A, EEF1A1, ARF4, EDEM3, CHST12, PIK3CG, FTCD, NCAPD3, SPCS2, SMARCD3, PRDM5, RALGPS2, ZC3H7B, CLK4, SLC39A6, UBE3A, CYP39A1,
AKAP1, NOX1, FGF22, UPF1, ZNF518B, SMAD9, CYP3A43, TRPS1, HBP1, SH3TC2, GTF3C1, PPARG, MAD2L1BP, ZNF239, HOXA1, DRD1, ANXA1, RTCA, TAX1BP1, RGL4, RALGAPA1, ARF6, GORASP2, SAR1A, MRPS16,
CD3G, RAB36, MAF, MEF2C, ETNPPL, AVPR2, SGTA, KPTN, ASPM, ST3GAL4, RBSN, MECP2, PHF8, GAK, CDKN1B, F2RL2, PLA2G7, ERCC2, MSX1, DCLRE1C, ECI2, PRKAA2, INVS, STX8, SCARB2,
CNN2, OGT, BTBD10, NFX1, EXOSC4, TRIM14, ZNF44, TPTE2P2, NUP62, RCN1, ZNF471, AHCTF1, URI1, ZCWPW1, UGT1A9, ZNRF2, DNAJC7, DICER1, GET4, PPA2, APOBEC1, ZKSCAN2, CTCFL, IL6ST, THAP1,
ZBTB1, DDX19A, ALPI, KDM5D, ETHE1, TOMM34, IRX4, RBMY1D, DHRS2, OASL, GSC2, ZNF648, SHFL, IGBP1, AK4, REXO4, ADNP2, HMGCS2, SYNJ1, JPT2, THAP5, H4C7, CYP4Z1, CHRNG, AKR7A2,
PAX7, MAPK1, HDAC1, KNL1, PLEKHO1, NUP153, ATP5MC2, CYP8B1, ATG9A, STK11, LZTR1, ARL5A, UGT2B11, MID1, SLC30A3, NR2C2AP, FAM3B, AGPAT5, AQP5, PDK3, INCENP, MDN1, RBL1, PRDM4, RHOB,
NFU1, ZBTB35, CDCA8, GZF1, MAL, CTSO, FRAT2, ALKBH2, DHX8, PPP3CB, SURF1, B4GALT6, RUSC1, NDN, ZFP91, PSMD10, MRPL37, INTS2, HOXB4, MAPK11, SENP1, TNFRSF10D, SLC19A4P, PLOD3, MIS12,
ZWINT, ARL4C, TRIM31, SRP19, SCD5, TRIM33, PTN, TEAD1, POLA1, AP3B1, DGLUCY, CH25H, DIS3, STX7, GADD45A, DKC1, SUMO4, DCTN6, RNF115, EXTL1, DDX43, ZNF646, USF2, STIM2, SSTR3,
GPSM2, FOXL2, TCEA2, EIF5A, BMI1, ELP3, RGS14, GOSR1, RNF114, IRF2, MRPL48, ARSA, ISG20L2, LAMTOR2, DDX5, CEBPG, HSPB2, ZDHHC17, TSC22D1, SLC30A8, SOX5, SFMBT1, BRD7, TGFA, COG6,
STMN1, CNBP, HBE1, OPRK1, PKN3, CROT, TMEM98, TOMM22, ITGB1BP2, C1QTNF12, BRI3, UGCG, SMC4, TOM1L1, ANXA7, AIF1, MPHOSPH10, CHRM2, PTS, PTCH2, NDUFB1, DGKD, PFKFB1, HEXIM1, BBS5,
RAB9A, CTNNBIP1, AUH, EIF5A2, CCHCR1, ELAVL2, IFT172, FGFR3, ATOH1, CBFB, ARFGAP1, CYP4F8, RPAIN, MAGT1, GOLGA7, OPTN, IER5, PSME3IP1, CUL3, COX7A2, PIK3R5, LYAR, WAS, IRF5, ADRA2C,
UBTF, CASP3, ATF6B, NUTM1, MRPL14, ZNF394, PTPRR, BGN, CRYGD, GOLPH3, RANBP9, HMOX2, ARFIP1, PCDHA3, DEK, XRCC1, ZSCAN10, FGG, TLE6, ZNF43, BCKDHB, ACOT7, CBFA2T3, SAT1, B4GALNT3,
PRDX5, PITX2, ARFGEF1, ZNF366, DUX4L8, SMURF2, CDCA7, CBY1, RBP2, PNMA8A, PWP1, LFNG, BFAR, ZNF253, SYNJ2BP, B3GALT4, PDCD2, AKAP13, G6PD, ATP5MG, ABCA2, PPP2R3B, MAP3K3, TCF20, PLEKHA1,
VGLL4, TRAF4, YIPF4, TAPBP, DNAJB9, ZNF140, RUVBL1, ZRANB2, PRPF6, DSN1, VBP1, P4HTM, NFKBIB, SUB1, ITM2A, STAG1, RBM28, DNAJA3, PAX6, SLTM, RADIL, TMEM14DP, ETV6, DHX38, MEN1,
EPS15, MEOX1, VPS41, FDX1, ZNF596, HNRNPH1, CAMTA1, AP3D1, TAF15, TSPYL1, CES2, ZNF410, PER1, ZNF2, CNOT9, CCNA1, RFNG, NME1, RNF208, TBX5, UBE2D3, ADAP2, RPS6KA5, KANSL1, SCAND3

Link: http://locate.imb.uq.edu.au/searchpages/HumanGO:0043231.shtml
